# P24 transporters (P24)

Organism: Drosophila melanogaster
Source: FlyBase gene groups

Members (9):
- bai (baiser)
- CG31787 (uncharacterized protein)
- CG9308 (uncharacterized protein)
- CHOp24 (CHOp24)
- eca (eclair)
- loj (logjam)
- opm (opossum)
- p24-1 (p24-related-1)
- p24-2 (p24-related-2)

Identifier: FBgg0000121
